Gene list: egg activation (GO:0007343)
Species: Danio rerio
Database: FishEnrichr library GO Biological Process GeneRIF Predicted zscore
Set type: genes predicted for the term from their co-expression with genes already linked to it

Genes (55):
vamp2, hdac9b, hsp90aa1.2, hsp70.3, atp6v1aa, asic1a, tm4sf4, sim1a, slc8a4a, gcgrb, kif1b, kif5aa, cct2, slc7a6os, cers1, nsfa, cntn1b, elovl5, sulf2b, ppm1e, sema5a, slc24a5, pin1, mitfa, ntrk3a,
mif, celf2, LOC100149700, rtn4b, atp6v1b2b, nav3, fgf1a, atp6v1h, kcnj13, npas4a, mxtx2, pcdh17, dner, cebp1, olfm1a, cdk5r1b, slit1a, pmela, atp6v0cb, vipas39, olfm1b, kidins220b, slc45a2, lgr4, hint2,
sppl2b, fez1, mtbl, nrg1, stmn4
